Organism: Caenorhabditis elegans
Source: WormEnrichr library GO Biological Process AutoRIF
Set type: genes linked to the term through PubMed papers that mention both

Genes (41):
lin-12, sgo-1, brd-1, mdh-1, cul-4, cdt-2, gei-17, fem-1, drh-3, helq-1, ufd-1, sem-5, polh-1, mel-28, atp-2, polk-1, lrr-1, let-23, mrt-2, chk-1, ztf-8, hpr-17, cdk-1, polq-1, mus-101,
nuo-1, ddb-1, fcd-2, wrn-1, egl-17, hus-1, htp-3, smo-1, atl-1, cul-2, egl-1, lig-4, cdt-1, brc-1, rad-51, smc-3

Set: DNA replication checkpoint (GO:0000076)
